Organism: Canis lupus familiaris
Source: Gene Ontology annotations
Aspect: cellular component
Evidence codes: IBA biological aspect of ancestor; IEA electronic annotation; ISS sequence or structural similarity

Genes annotated directly (3):
- GPR65 (G protein-coupled receptor 65): is active in, IEA
- RAB7A (RAB7A, member RAS oncogene family): located in, ISS; IEA
- SLC11A1 (solute carrier family 11 member 1): located in, IEA; ISS

Genes annotated directly: located in, IEA (87):
- A0A8I3RXC8
- ABCA5 (ATP binding cassette subfamily A member 5)
- ABCB6 (ATP binding cassette subfamily B member 6)
- ABHD6 (abhydrolase domain containing 6, acylglycerol lipase)
- AP5M1 (adaptor related protein complex 5 subunit mu 1)
- ARL8A (ARF like GTPase 8A)
- ARL8B (ADP ribosylation factor like GTPase 8B)
- ATG9A (autophagy related 9A)
- ATP10B (ATPase phospholipid transporting 10B (putative))
- ATP13A3 (ATPase 13A3)
- CD63 (CD63 molecule)
- CDIP1 (cell death inducing p53 target 1)
- CHMP4A (charged multivesicular body protein 4A)
- CHMP4B (charged multivesicular body protein 4B)
- CHMP4C (charged multivesicular body protein 4C)
- CLCN3 (chloride voltage-gated channel 3)
- CLCN6 (chloride voltage-gated channel 6)
- CYB561A3 (cytochrome b561 family member A3)
- DYSF (dysferlin)
- ELAPOR1 (endosome-lysosome associated apoptosis and autophagy regulator 1)
- GOSR2 (golgi SNAP receptor complex member 2)
- KCNK6 (potassium two pore domain channel subfamily K member 6)
- LAMP2 (lysosomal associated membrane protein 2)
- LAMP3 (lysosome associated membrane protein 3)
- LAMTOR1 (late endosomal/lysosomal adaptor, MAPK and MTOR activator 1)
- LAMTOR2 (late endosomal/lysosomal adaptor, MAPK and MTOR activator 2)
- LAMTOR3 (late endosomal/lysosomal adaptor, MAPK and MTOR activator 3)
- LAPTM4A (lysosomal protein transmembrane 4 alpha)
- LAPTM4B (lysosomal protein transmembrane 4 beta)
- LITAF (lipopolysaccharide induced TNF factor)
- LITAFD (LITAF domain containing)
- MAPKAP1 (MAPK associated protein 1)
- MICALL1 (MICAL like 1)
- MITD1 (microtubule interacting and trafficking domain containing 1)
- MREG (melanoregulin)
- MVB12A (multivesicular body subunit 12A)
- MVB12B (multivesicular body subunit 12B)
- MYOF (myoferlin)
- NOTCH1 (notch receptor 1)
- NPC1 (NPC intracellular cholesterol transporter 1)
- NSG1 (neuronal vesicle trafficking associated 1)
- NTRK1 (neurotrophic receptor tyrosine kinase 1)
- OSBPL11 (oxysterol binding protein like 11)
- PIKFYVE (phosphoinositide kinase, FYVE-type zinc finger containing)
- PLD1 (phospholipase D1)
- PLD3 (phospholipase D family member 3)
- PLEKHM1 (pleckstrin homology and RUN domain containing M1)
- RAB39A (RAB39A, member RAS oncogene family)
- RILP (Rab interacting lysosomal protein)
- RNF13 (ring finger protein 13)
- SLC11A2 (solute carrier family 11 member 2)
- SLC1A1 (solute carrier family 1 member 1)
- SLC29A3 (solute carrier family 29 member 3)
- SLC30A3 (solute carrier family 30 member 3)
- SLC30A4 (solute carrier family 30 member 4)
- SLC31A1 (solute carrier family 31 member 1)
- SLC31A2 (solute carrier family 31 member 2)
- SLC38A9 (solute carrier family 38 member 9)
- SLC39A14 (solute carrier family 39 member 14)
- SNX16 (sorting nexin 16)
- SPPL2A (signal peptide peptidase like 2A)
- STOML1 (stomatin like 1)
- STX11 (syntaxin 11)
- TMEM106B (transmembrane protein 106B)
- TMEM163 (transmembrane protein 163)
- TMEM59 (transmembrane protein 59)
- TPCN2 (two pore segment channel 2)
- TSPAN15 (tetraspanin 15)
- VAMP7 (vesicle associated membrane protein 7)
- VAMP8 (vesicle associated membrane protein 8)
- VOPP1 (VOPP1 WW domain binding protein)
- VPS11 (VPS11 core subunit of CORVET and HOPS complexes)
- VPS16 (VPS16 core subunit of CORVET and HOPS complexes)
- VPS18 (VPS18 core subunit of CORVET and HOPS complexes)
- VPS33A (VPS33A core subunit of CORVET and HOPS complexes)
- VPS33B
- VPS36 (vacuolar protein sorting 36 homolog)
- VPS37A (VPS37A subunit of ESCRT-I)
- VPS37B (VPS37B subunit of ESCRT-I)
- VPS37C (VPS37C subunit of ESCRT-I)
- VPS37D (VPS37D subunit of ESCRT-I)
- VPS41 (VPS41 subunit of HOPS complex)
- VPS4A (vacuolar protein sorting 4 homolog A)
- VPS4B (vacuolar protein sorting 4 homolog B)
- VTI1A (vesicle transport through interaction with t-SNAREs 1A)
- VTI1B (vesicle transport through interaction with t-SNAREs 1B)
- WDR81 (WD repeat domain 81)

Genes annotated directly: is active in, IBA | located in, IEA (15):
ATP13A2, ATP13A4, ATP13A5, CD68, HLA-DMA, HLA-DMB, LAMP1, LAMP5, LOC119866770, PIP4P1, PIP4P2, RMC1, STARD3, STARD3NL, WDR91

Genes annotated directly: is active in, IBA (12):
- A0A8I3P4A1
- A0A8I3P6S7
- A0A8I3PB96
- A0A8I3PTF6
- A0A8I3Q620
- A0A8I3QCF9
- A0A8I3QZI7
- B2M (beta-2-microglobulin)
- DLA-DQA1 (major histocompatibility complex, class II, DQ alpha 1)
- DLA-DRB1 (MHC class II DLA DRB1 beta chain)
- HLA-DOA
- HLA-DQB2

Further genes annotated to more specific terms (9):
- CHMP1A (charged multivesicular body protein 1A)
- CHMP2A (charged multivesicular body protein 2A)
- CHMP2B (charged multivesicular body protein 2B)
- CHMP3 (charged multivesicular body protein 3)
- CHMP7 (charged multivesicular body protein 7)
- PMEL (premelanosome protein)
- RAB27A (RAB27A, member RAS oncogene family)
- SLC9A8 (solute carrier family 9 member A8)
- SORL1 (sortilin related receptor 1)

GO term: late endosome membrane
The lipid bilayer surrounding a late endosome.
Identifier: GO:0031902
Parent terms: is a endosome membrane; part of late endosome
Child terms with annotated genes: multivesicular body membrane (16); cytoplasmic side of late endosome membrane (3)
